Organism: Caenorhabditis elegans
Source: Alliance of Genome Resources disease annotations
Evidence codes: IEA electronic annotation

Associated genes (6):
- glb-7 (Globin domain-containing protein): marker via orthology, IEA based on Ngb (Rno)
- hif-1 (Hypoxia-inducible factor 1;PAS domain-containing protein): marker via orthology, IEA based on Hif1a (Rno)
- glb-13 (Globin-related protein glb-13): marker via orthology, IEA based on Ngb (Rno)
- zmp-2 (Matrix metalloproteinase-B): marker via orthology, IEA based on Mmp9 (Rno)
- zmp-3 (Matrix metalloproteinase-C): marker via orthology, IEA based on Mmp9 (Rno)
- K03B8.6 (uncharacterized protein): marker via orthology, IEA based on Mmp9 (Rno)

Disease: retinal ischemia
An ischemia that is characterized by restriction in blood supply to the retina.
Identifier: DOID:12510
Parent terms: is a retinal vascular disease; is a ischemia
